Proteins with Altered Expression in Psoriasis
Homo sapiens, Enrichr library Elsevier Pathway Collection

Set type: genes taking part in a curated pathway
Resource: http://www.transgene.ru/disease-pathways/

Genes (27):
- AKT1 (AKT serine/threonine kinase 1)
- CAMP (cathelicidin antimicrobial peptide)
- FLG (filaggrin)
- FOXP3 (forkhead box P3)
- GATA3 (GATA binding protein 3)
- IL10 (interleukin 10)
- IL13 (interleukin 13)
- IL4 (interleukin 4)
- KLF4 (KLF transcription factor 4)
- KRT10 (keratin 10)
- KRT17 (keratin 17)
- MAPK1 (mitogen-activated protein kinase 1)
- MAPK14 (mitogen-activated protein kinase 14)
- MAPK3 (mitogen-activated protein kinase 3)
- MAPK8 (mitogen-activated protein kinase 8)
- MAPK9 (mitogen-activated protein kinase 9)
- MMP1 (matrix metallopeptidase 1)
- MMP12 (matrix metallopeptidase 12)
- MMP9 (matrix metallopeptidase 9)
- PTPN6 (protein tyrosine phosphatase non-receptor type 6)
- RORC (RAR related orphan receptor C)
- S100A7 (S100 calcium binding protein A7)
- S100A8 (S100 calcium binding protein A8)
- S100A9 (S100 calcium binding protein A9)
- SOCS1 (suppressor of cytokine signaling 1)
- SOCS3 (suppressor of cytokine signaling 3)
- STAT3 (signal transducer and activator of transcription 3)
